# GW416981X

Organism: Homo sapiens
Source: DSigDB
Evidence: kinase inhibitor profiling, GSK panel

Targets (9):
- IKBKE (inhibitor of nuclear factor kappa B kinase subunit epsilon): 6.61% of control activity at 1uM
- CDK3 (cyclin dependent kinase 3): 9.18% of control activity at 1uM
- PDGFRA (platelet derived growth factor receptor alpha): 6.94% of control activity at 1uM; 11.59% of control activity at 1uM
- MARK3 (microtubule affinity regulating kinase 3): 11.35% of control activity at 1uM
- PDGFRB (platelet derived growth factor receptor beta): 14.04% of control activity at 1uM
- CDK2 (cyclin dependent kinase 2): 13.39% of control activity at 1uM
- MARK1 (microtubule affinity regulating kinase 1): 12.94% of control activity at 1uM
- MELK (maternal embryonic leucine zipper kinase): 6.81% of control activity at 1uM
- FLT3 (fms related receptor tyrosine kinase 3): 13.45% of control activity at 1uM
